NRIF signals cell death from the nucleus
Homo sapiens, Harmonizome dataset Reactome Pathways 2014

Link: http://www.reactome.org/PathwayBrowser/#/R-HSA-205043
Set type: pathway

Genes (15):
APH1A, APH1B, ITGB3BP, MAPK8, NCSTN, NGF, NGFR, PSEN2, PSENEN, RPS27A, SQSTM1, TRAF6, UBA52, UBB, UBC
